GO term: phospholipid translocation
Species: Bos taurus
Database: Gene Ontology annotations
Description: The movement of a phospholipid molecule from one leaflet of a membrane bilayer to the opposite leaflet.
Identifier: GO:0045332
Parent terms: is a phospholipid transport; is a lipid translocation
Child terms with annotated genes: plasma membrane phospholipid scrambling (20); lysophospholipid translocation (1); aminophospholipid translocation (5)
Aspect: biological process
Evidence codes: IBA biological aspect of ancestor; IDA direct assay; IEA electronic annotation

Genes annotated directly (3):
- ATP8B1 (ATPase phospholipid transporting 8B1): involved in, IBA; IEA
- ABCB4 (ATP binding cassette subfamily B member 4): involved in, IBA; IEA
- CDC50A (cell division cycle 50 P4-ATPase accessory subunit A): involved in, IDA PMID:21454556; IBA

Genes annotated directly: involved in, IEA (6):
ABCA1 ABCA4 ABCA7 ATP11C LOC112441535 VDAC2

Genes annotated directly: involved in, IBA (12):
ATP8A1 ATP8B4 ANO4 ANO3 SLC66A2 ATP9A LOC516849 CDC50C ABCB1 LOC536660 ATP8A2 ATP9B

Further genes annotated to more specific terms (20):
CLPTM1L, PLSCR3, MFSD2A, VMP1, ATG9A, XKR8, SERINC3, SERINC2, PLSCR4, XKR4, TMEM63B, PLSCR5, PLSCR2, XKR7, ATG9B, ATP11A, CDC50B, TRPC5, XKR6, PLSCR1
